# ImmR – ICEBs1 iModulon

Organism: Bacillus subtilis 168
Source: iModulonDB, dataset nicolas
Method: independent component analysis of an RNA expression compendium
Expression variance explained: 0.47%

Member genes:
- xis (BSU_04830): excisionase
- ydzL (BSU_04839): unknown [Function unknown]
- ydcO (BSU_04840): unknown
- S171 (new_532604_532921): 5'UTR of helP
- ydcP (BSU_04850): helicase processivity factor
- ydcQ (BSU_04860): coupling protein, part of the type IV secretion system for DNA transfer [Cell cycle control and cell division]
- nicK (BSU_04870): DNA relaxase, similar to transposon protein [Replication, recombination and repair]
- S172 (new_535832_536095): intergenic region
- ydcS (BSU_04880): unknown
- ydcT (BSU_04890): unknown
- yddA (BSU_04900): unknown [Function unknown]
- conB (BSU_04910): part of the ICEBs1 conjugation machinery [Function unknown]
- conC (BSU_04920): part of the ICEBs1 conjugation machinery [Function unknown]
- conD (BSU_04930): part of the ICEBs1 conjugation machinery [Function unknown]
- conE (BSU_04940): ATPase, part of the type IV secretion system for DNA transfer [Function unknown]
- yddF (BSU_04950): unknown
- conG (BSU_04960): part of the ICEBs1 conjugation machinery [Function unknown]
- cwlT (BSU_04970): cell wall hydrolase [Cell wall/membrane/envelope biogenesis]
- yddI (BSU_04980): unknown [Function unknown]
- S1283 (new_3443530_3443612_c): intergenic region

Regulator: ImmR
Function: Mobile genetic element that participates in horizontal gene transfer
Category: Mobile Genes
Overlap with the known regulon: precision 95%, recall 95%
